Drug-Related Side Effects and Adverse Reactions
Rattus norvegicus, Rat Genome Database disease ontology annotations

Disorders that result from the intended use of PHARMACEUTICAL PREPARATIONS. Included in this heading are a broad variety of chemically-induced adverse conditions due to toxicity, DRUG INTERACTIONS, and metabolic effects of pharmaceuticals.

Identifier: DOID:9006810
Synonyms: adverse drug event; adverse drug events; Adverse Drug Reaction; adverse drug reactions; Drug Side Effect; drug side effects
Parent terms: is a Chemically-Induced Disorders
Child terms with annotated genes: drug allergy (124); Efavirenz central nervous system toxicity (1); Chemotherapy-Related Cognitive Impairment (4); Cardiotoxicity (36); Serotonin Syndrome (1); nephrotoxicity (22); Chemical and Drug Induced Liver Injury (454); neurotoxicity (4); Metabolic Side Effects of Drugs and Substances (6); Drug-Induced Dyskinesia (33); gastrointestinal toxicity (2); Drug-Induced Enteropathy (4)
Further genes annotated only to more specific terms: 565
Evidence codes: EXP inferred from experiment; IEP expression pattern; ISO sequence orthology

Genes annotated directly (115):
- Ambp (alpha-1-microglobulin/bikunin precursor): ISO from CTD PMID:28885000
- mt-Atp8 (ATP synthase 8, mitochondrial): ISO from ClinVar PMID:17101920
- Gata4 (GATA binding protein 4): ISO from CTD PMID:31190750
- Slco2a1 (solute carrier organic anion transporter family, member 2a1): ISO from CTD PMID:15805072
- Ppara (peroxisome proliferator activated receptor alpha): ISO from CTD PMID:19683050
- Ass1 (argininosuccinate synthase 1): IEP PMID:20544730
- Alb (albumin): ISO from CTD PMID:24361871
- Gsta1 (glutathione S-transferase alpha 1): ISO from CTD PMID:28885000
- B2m (beta-2 microglobulin): ISO from CTD PMID:28885000
- Txn1 (thioredoxin 1): ISO from CTD PMID:11462148
- Camk2n1 (calcium/calmodulin-dependent protein kinase II inhibitor 1): ISO PMID:22020760
- Enosf1 (enolase superfamily member 1): ISO PMID:28347776
- Vkorc1 (vitamin K epoxide reductase complex, subunit 1): ISO from CTD PMID:26445138
- Fndc3b (fibronectin type III domain containing 3B): ISO from CTD PMID:31557154
- Kcnmb2 (potassium calcium-activated channel subfamily M regulatory beta subunit 2): treatment, ISO PMID:32371615
- Abcc1 (ATP binding cassette subfamily C member 1): ISO from CTD PMID:18256692
- Ccl4 (C-C motif chemokine ligand 4): ISO from CTD PMID:31557154
- Spp1 (secreted phosphoprotein 1): ISO from CTD PMID:15805072
- Ttr (transthyretin): ISO from CTD PMID:28885000
- Vegfa (vascular endothelial growth factor A): ISO from CTD PMID:31068094
- Top1 (DNA topoisomerase I): ISO from CTD PMID:19931604
- Kitlg (KIT ligand): ISO from CTD PMID:1720698
- Hspb6 (heat shock protein family B (small) member 6): ISO from CTD PMID:18948619
- Cyp2e1 (cytochrome P450, family 2, subfamily e, polypeptide 1): ISO from CTD PMID:18990727
- Igfbp1 (insulin-like growth factor binding protein 1): ISO from CTD PMID:15805072
- Ccl2 (C-C motif chemokine ligand 2): ISO from CTD PMID:31557154
- Dip2b (Dip2 acetate--CoA ligase B): ISO from CTD PMID:31557154
- Mtrr (5-methyltetrahydrofolate-homocysteine methyltransferase reductase): ISO from CTD PMID:21064136
- Mug1 (murinoglobulin 1): ISO from CTD PMID:28885000
- Il6 (interleukin 6): ISO from CTD PMID:31557154
- Plg (plasminogen): ISO from CTD PMID:28885000
- Hp (haptoglobin): ISO from CTD PMID:28885000
- Apob (apolipoprotein B): ISO from CTD PMID:31186542
- Hmgb1 (high mobility group box 1): ISO from CTD PMID:27474498
- Csf2 (colony stimulating factor 2): ISO from CTD PMID:7960606
- Ephx2 (epoxide hydrolase 2): ISO from CTD PMID:26165641
- Hpx (hemopexin): ISO from CTD PMID:28885000
- Tnf (tumor necrosis factor): ISO from CTD PMID:31557154
- Htr2b (5-hydroxytryptamine receptor 2B): ISO from CTD PMID:16863450
- Mtr (5-methyltetrahydrofolate-homocysteine methyltransferase): ISO from CTD PMID:15753437
- Ercc2 (ERCC excision repair 2, TFIIH core complex helicase subunit): treatment, ISO PMID:15339847; ISO PMID:17197435
- Csf3 (colony stimulating factor 3): ISO from CTD PMID:27737899
- Umps (uridine monophosphate synthetase): ISO PMID:28347776
- Tp53 (tumor protein p53): ISO from CTD PMID:9369336
- Igf1 (insulin-like growth factor 1): ISO from CTD PMID:20064577
- Hmox1 (heme oxygenase 1): ISO from CTD PMID:18227147
- Nt5c2 (5'-nucleotidase, cytosolic II): ISO from CTD PMID:31557154
- Havcr1 (hepatitis A virus cellular receptor 1): ISO from CTD PMID:15805072
- Slc22a7 (solute carrier family 22 member 7): ISO PMID:28347776
- Epha7 (Eph receptor A7): ISO from CTD PMID:30357299
- Abcc4 (ATP binding cassette subfamily C member 4): ISO from CTD PMID:23222202
- Dhfr (dihydrofolate reductase): ISO from CTD PMID:21064136
- Cst3 (cystatin C): ISO from CTD PMID:28885000
- Slc19a1 (solute carrier family 19 member 1): ISO from CTD PMID:21064136
- Cp (ceruloplasmin): ISO from CTD PMID:28885000
- Ache (acetylcholinesterase): ISO from CTD PMID:27083141
- Ltbr (lymphotoxin beta receptor): ISO from CTD PMID:31557154
- Nfe2l2 (NFE2 like bZIP transcription factor 2): ISO from CTD PMID:20605904
- Serpina1 (serpin family A member 1): ISO from CTD PMID:28885000
- Tlr1 (toll-like receptor 1): ISO from CTD PMID:18466103
- Dpyd (dihydropyrimidine dehydrogenase): ISO PMID:28347776
- Il3 (interleukin 3): ISO from CTD PMID:8202718
- Cyp2d4 (cytochrome P450, family 2, subfamily d, polypeptide 4): ISO from CTD PMID:23609392
- Nat2 (N-acetyltransferase 2): ISO from CTD PMID:17377643 | susceptibility, ISO PMID:12786839
- Cda (cytidine deaminase): ISO PMID:28347776
- Gc (vitamin D binding protein): ISO from CTD PMID:28885000
- Ntm (neurotrimin): susceptibility, ISO PMID:34231218
- Il1rn (interleukin 1 receptor antagonist): ISO from CTD PMID:31557154
- Mthfr (methylenetetrahydrofolate reductase): ISO from CTD PMID:15753437
- Ren (renin): ISO from CTD PMID:8723173
- Adora1 (adenosine A1 receptor): ISO from CTD PMID:15641640
- Peli1 (pellino E3 ubiquitin protein ligase 1): ISO from CTD PMID:31557154
- Mocos (molybdenum cofactor sulfurase): ISO from CTD PMID:29935280
- Commd1 (copper metabolism domain containing 1): ISO from CTD PMID:23583003
- Abcb1a (ATP binding cassette subfamily B member 1A): ISO from CTD PMID:18381794; ISO from CTD PMID:24502637
- Thbd (thrombomodulin): ISO from CTD PMID:27474498
- Adora2a (adenosine A2a receptor): ISO from CTD PMID:15641640
- Orm1 (orosomucoid 1): ISO from CTD PMID:28885000
- Nr3c1 (nuclear receptor subfamily 3, group C, member 1): ISO from CTD PMID:29802709
- Tyms (thymidylate synthetase): ISO from CTD PMID:19648163; ISO PMID:28347776
- Ercc1 (ERCC excision repair 1, endonuclease non-catalytic subunit): treatment, ISO PMID:17197435; ISO PMID:25495407
- Shmt1 (serine hydroxymethyltransferase 1): ISO from CTD PMID:21064136
- Fga (fibrinogen alpha chain): ISO from CTD PMID:15805072
- Cyp2c79 (cytochrome P450, family 2, subfamily c, polypeptide 79): ISO from CTD PMID:27736846
- Nat1 (N-acetyltransferase 1): ISO from CTD PMID:11505221
- Tf (transferrin): ISO from CTD PMID:28885000
- Ces2h (carboxylesterase 2H): ISO from CTD PMID:19931604
- Ifng (interferon gamma): ISO from CTD PMID:31557154
- Mapk14 (mitogen activated protein kinase 14): susceptibility, ISO PMID:26993769
- Cyp1a2 (cytochrome P450, family 1, subfamily a, polypeptide 2): ISO from CTD PMID:10445756
- Arid5b (AT-rich interaction domain 5B): ISO from CTD PMID:24712521
- Sod1 (superoxide dismutase 1): ISO from CTD PMID:28885000
- Ahsg (alpha-2-HS-glycoprotein): ISO from CTD PMID:28885000
- Tcn2 (transcobalamin 2): ISO from CTD PMID:15753437
- Il10 (interleukin 10): ISO from CTD PMID:31557154
- Afm (afamin): ISO from CTD PMID:28885000
- Abcc12 (ATP binding cassette subfamily C member 12): ISO from CTD PMID:18466103
- Atic (5-aminoimidazole-4-carboxamide ribonucleotide formyltransferase/IMP cyclohydrolase): ISO from CTD PMID:16947783
- Homer1 (homer scaffold protein 1): ISO from CTD PMID:24126708
- Slco1b2 (solute carrier organic anion transporter family member 1B2): ISO from CTD PMID:21387541
- Ptgs2 (prostaglandin-endoperoxide synthase 2): ISO from CTD PMID:10698006
- Cacna1h (calcium voltage-gated channel subunit alpha1 H): ISO from CTD PMID:30552955
- Gata6 (GATA binding protein 6): ISO from CTD PMID:31190750
- Clu (clusterin): ISO from CTD PMID:24361871
- Lcn2 (lipocalin 2): ISO from CTD PMID:28885000
- Abcc2 (ATP binding cassette subfamily C member 2): ISO from CTD PMID:20216337
- Plk2 (polo-like kinase 2): ISO from CTD PMID:12897130
- Bche (butyrylcholinesterase): ISO from CTD PMID:3111302
- Tlr2 (toll-like receptor 2): ISO from CTD PMID:18466103
- Rup2 (urinary protein 2): EXP from CTD PMID:28885000
- Abcg2 (ATP binding cassette subfamily G member 2): ISO from CTD PMID:21064136
- Ugt1a1 (UDP glucuronosyltransferase family 1 member A1): ISO from CTD PMID:19931604
- C3 (complement C3): ISO from CTD PMID:28885000
- Igg-2a (gamma-2a immunoglobulin heavy chain): EXP from CTD PMID:28885000
- Slc34a2 (solute carrier family 34 member 2): ISO from CTD PMID:15805072
